GeneRIF Biological Term Annotations
Organism: Homo sapiens
Source: Harmonizome
Statements describing functions of genes distilled from biomedical publications

## hcn2
hyperpolarization activated cyclic nucleotide gated potassium channel 2. Hyperpolarization-activated cation channels of the HCN gene family, such as HCN2, contribute to spontaneous rhythmic activity in both heart and brain.[supplied by OMIM, Jul 2010] (NCBI Entrez Gene Database, 610)
Genes: HCN1, HCN2, HCN3, HCN4

## np2
Genes: NPTX1, NPTX2, NPTXR, NRP1, NRP2

## tanoue
Genes: CD7, ITGB2

## dat1106
Genes: COMT, SLC6A3

## plb985
Genes: CXXC1, CYBB, HVCN1, NOX1

## tmub1
transmembrane and ubiquitin-like domain containing 1.  (NCBI Entrez Gene Database, 83590)
Genes: AMFR, HMGCR

## fam60a
family with sequence similarity 60, member A.  (NCBI Entrez Gene Database, 58516)
Genes: SINHCAF, HDAC1, SUDS3

## cdk14
cyclin-dependent kinase 14. PFTK1 is a member of the CDC2 (MIM 116940)-related protein kinase family (Yang and Chen, 2001 [PubMed 11313143]).[supplied by OMIM, Mar 2008] (NCBI Entrez Gene Database, 5218)
Genes: CCNY, CDK14

## tshz2
teashirt zinc finger homeobox 2.  (NCBI Entrez Gene Database, 128553)
Genes: TSHZ2, TSHZ3

## hladqb10301
Genes: HLA-B, HLA-DQB1, HLA-DRB1, IFNL3

## lifestylerelated
Genes: ADIPOQ, ESR1, KDR, RARB

## a1mediated
Genes: ABCA1, ABCG1, APOA1, SCARB1

## orai2
ORAI calcium release-activated calcium modulator 2.  (NCBI Entrez Gene Database, 80228)
Genes: ORAI1, ORAI2, ORAI3, STIM1

## wh2
Genes: ESPN, SPIRE1

## samm50
SAMM50 sorting and assembly machinery component. This gene encodes a component of the Sorting and Assembly Machinery (SAM) of the mitochondrial outer membrane. The Sam complex functions in the assembly of beta-barrel proteins into the outer mitochondrial membrane.[provided by RefSeq, Jun 2011] (NCBI Entrez Gene Database, 25813)
Genes: PARVB, PNPLA3, SAMM50

## zapa
Genes: CAMP, DEFB1

## f2r
coagulation factor II (thrombin) receptor. Coagulation factor II receptor is a 7-transmembrane receptor involved in the regulation of thrombotic response. Proteolytic cleavage leads to the activation of the receptor. F2R is a G-protein coupled receptor family member. [provided by RefSeq, Jul 2008] (NCBI Entrez Gene Database, 2149)
Genes: F2R, F2RL2, IL6

## acp5
acid phosphatase 5, tartrate resistant. This gene encodes an iron containing glycoprotein which catalyzes the conversion of orthophosphoric monoester to alcohol and orthophosphate. It is the most basic of the acid phosphatases and is the only form not inhibited by L(+)-tartrate. [provided by RefSeq, Aug 2008] (NCBI Entrez Gene Database, 54)
Genes: ACP5, SOST

## monilethrix
OMIM mapping confirmed by DO. [SN]. (Human Disease Ontology, DOID_0050472)
Genes: KRT83, KRT86

## emp1
epithelial membrane protein 1.  (NCBI Entrez Gene Database, 2012)
Genes: EGFR, EMP1, EZH2, FCMR

## tcea1
transcription elongation factor A (SII), 1.  (NCBI Entrez Gene Database, 6917)
Genes: PLAG1, TCEA1

## tfr2related
Genes: TF, TFR2

## erc2
ELKS/RAB6-interacting/CAST family member 2.  (NCBI Entrez Gene Database, 26059)
Genes: ERC1, ERC2, PPFIA1

## cyp2a64
Genes: CYP1A1, CYP2A6

## irx2
iroquois homeobox 2. IRX2 is a member of the Iroquois homeobox gene family. Members of this family appear to play multiple roles during pattern formation of vertebrate embryos.[supplied by OMIM, Apr 2004] (NCBI Entrez Gene Database, 153572)
Genes: FLT3, IRX2, TACC2

## h89
Genes: KCNJ3, PRKACA

## opisthorchiasis
A parasitic helminthiasis infectious disease that involves parasitic infection of the liver, pancreas and gall bladder by Opisthorchis viverrini or Opisthorchis felineus. The symptoms include dyspepsia, abdominal pain, diarrhea, constipation, hepatomegaly, cholangitis, cholecystitis, and chlolangiocarcinoma. (Human Disease Ontology, DOID_13768)
Genes: FN1, PTPRA

## cyp3a422
Genes: ABCB1, CYP3A4, CYP3A5

## postn
periostin, osteoblast specific factor.  (NCBI Entrez Gene Database, 10631)
Genes: COL1A1, FN1, POSTN, TGFB1, YY1

## stk16
serine/threonine kinase 16.  (NCBI Entrez Gene Database, 8576)
Genes: MAL2, STK16

